# decreased duration of cytoplasmic microtubule growth events during mitotic interphase

Organism: Schizosaccharomyces pombe
Source: PomBase single-locus phenotype annotations

A microtubule cytoskeleton organization phenotype observed during mitotic interphase in which the duration of cytoplasmic microtubule growth events is shorter.

Genes whose perturbation gives this phenotype (2):
- mal3 (microtubule-binding protein Mal3): mal3delta (deletion, microscopy) PMID:24928430
- tea2 (kinesin family plus-end directed microtubule motor Tea2): tea2delta (deletion, microscopy) PMID:36633091

Identifier: FYPO:0009001
Synonyms: shorter cytoplasmic microtubule growth events during mitotic interphase
Parent terms: is a abnormal duration of microtubule growth event
